Organism: Macaca mulatta
Source: Gene Ontology annotations
Aspect: molecular function
Evidence codes: IBA biological aspect of ancestor; IEA electronic annotation

Genes annotated directly (3):
- ADCYAP1R1 (ADCYAP receptor type I): enables, IEA
- VIPR1: enables, IBA; IEA
- VIPR2: enables, IBA; IEA

GO term: vasoactive intestinal polypeptide receptor activity
Combining with vasoactive intestinal polypeptide to initiate a change in cell activity.
Identifier: GO:0004999
Parent terms: is a G protein-coupled receptor activity
